neuromuscular junction disease
Mus musculus, Alliance of Genome Resources disease annotations

A neuromuscular disease that is characterized by the disfunction of conduction through the neuromuscular junction.

Identifier: DOID:439
Synonyms: neuromuscular junction diseases; Neuromuscular Junction Disorder; neuromuscular junction disorders; Neuromuscular Junction Toxic Disorders; Neuromuscular Transmission Disorder; neuromuscular transmission disorders
Parent terms: is a neuromuscular disease
Child terms with annotated genes: Lambert-Eaton myasthenic syndrome (3); congenital myasthenic syndrome (34); myasthenia gravis (29)
Evidence codes: IEA electronic annotation

Associated genes (4):
- Idh3a (isocitrate dehydrogenase 3 (NAD+) alpha): implicated via orthology, IEA based on Idh3a (Dme)
- Syt1 (synaptotagmin I): implicated via orthology, IEA based on Syt1 (Dme)
- Syt2 (synaptotagmin II): implicated via orthology, IEA based on Syt1 (Dme)
- Syt5 (synaptotagmin V): implicated via orthology, IEA based on Syt1 (Dme)

Further genes annotated to more specific terms (58):
Snap25, Slc25a1, Il2ra, Ptpn22, H2-Eb2, Col13a1, Il23r, Chrnb1, Cxcl10, Chrnd, Dok7, Chrne, Myo9a, Il2rb, C2, Cxcl9, H2-Eb1, Cntn1, H2-Aa, Cast, H2-Ab1, C6, Agrn, Lrp4, Prepl,
Arpc5, Gfpt1, Chrnb2, Cacna1a, Il4ra, Chrna1, Slc18a3, Slc5a7, Rapsn, Chrna4, Ctsl, Cd40lg, Fas, Chat, Il15, Chrna5, Alg2, Adrb2, Ache, Chrm1, Chrnb3, Colq, Musk, Vamp1, Chrna2,
Cacna1b, Dpagt1, Cxcr3, Esr2, Scn4a, Alg14, C3, Myog
